Organism: Danio rerio
Source: Gene Ontology annotations
Aspect: cellular component
Evidence codes: IBA biological aspect of ancestor

Genes annotated directly (2):
- spout1 (SPOUT domain containing methyltransferase 1): is active in, IBA
- tbccd1 (TBCC domain containing 1): is active in, IBA

GO term: spindle pole centrosome
A centrosome from which one pole of a mitotic or meiotic spindle is organized.
Identifier: GO:0031616
Parent terms: is a centrosome; part of spindle pole
